Organism: Aspergillus nidulans FGSC A4
Source: Gene Ontology annotations
Aspect: biological process
Evidence codes: IEA electronic annotation

Genes annotated directly (1):
- ANIA_06251 (polyphosphatase DDP1): involved in, IEA

GO term: diadenosine pentaphosphate catabolic process
The chemical reactions and pathways resulting in the breakdown of diadenosine pentaphosphate.
Identifier: GO:1901907
Synonyms: diadenosine pentaphosphate catabolism; diadenosyl pentaphosphate breakdown; diadenosyl pentaphosphate catabolic process; diadenosyl pentaphosphate catabolism; diadenosyl pentaphosphate degradation
Parent terms: is a diadenosine polyphosphate catabolic process
